Organism: Homo sapiens
Source: GeneSigDB
Tissue: Breast
Study organism: Human
Platform: Custom cDNA Array
Source paper: PMID 19101988, Table2b1

Genes (3):
- GNAI1 (G protein subunit alpha i1)
- NOL4 (nucleolar protein 4)
- RPL38 (ribosomal protein L38)

Signature: Breast_Habermann09_3genes
Table 2. Commonly differentially expressed genes for the comparisons of diploid genomically stable (dGS)  aneuploid genomically stable (aGS)  and aneuploid genomically unstable (aGU) breast carcinomas. The alpha-value denotes the probability that a gene had a smaller or equal significance by random permutation than the original significance as described earlier (Hyman et al.  2002). Genes having alpha-value below 0.05 were considered to be differentially expressed.
